# resistance to chemicals: decreased (sodium nitrite)

Organism: Saccharomyces cerevisiae S288C
Source: Saccharomyces Genome Database phenotype annotations

Genes whose perturbation gives this phenotype (3):
- FZF1 (Fzf1p): null, classical genetics, increased nitric oxide (NO) sensitivity PMID:34245655
- RIB1 (GTP cyclohydrolase II): null, classical genetics, acidified medium, pH 5.5, decreased resistance to nitrosative stress, even in the presence of riboflavin PMID:32265460
- UNG1 (uracil-DNA glycosylase): reduction of function, classical genetics PMID:3519585

Parent terms: is a resistance to chemicals: decreased
